PIK3CB (phosphatidylinositol-4,5-bisphosphate 3-kinase catalytic subunit beta)
Homo sapiens, KEA3, PhosD.All library

Content: substrates predicted by PhosD

Predicted substrates (5):
- ALK (ALK receptor tyrosine kinase)
- EGFR (epidermal growth factor receptor)
- HCK (HCK proto-oncogene, Src family tyrosine kinase)
- PRKCD (protein kinase C delta)
- PRKCE (protein kinase C epsilon)
